Organism: Drosophila melanogaster
Source: FlyBase phenotype annotations (phenotypic class, or the anatomical structure affected)

Genes whose perturbation gives this phenotype (67):
- Dr (Drop): Dr<4-4> (embryonic stage) PMID:28716930
- Poxn (Pox neuro): Poxn<hs.sev> PMID:7555735
- ct (cut): ct<db7> (ectopic, embryonic stage) PMID:12019237; ct<hs.PB> PMID:1676691
- CycA (Cyclin A): CycA<H170> PMID:8060613; CycA<L90> PMID:8060613
- neb (nebbish): neb<k00802> (lateral) PMID:7789767
- Raf (Raf oncogene): Raf<C2Z2> (lateral, maternal effect) PMID:2516795; Raf<11> (lateral, maternal effect) PMID:2516795; Raf<7> (lateral, maternal effect) PMID:2516795
- abof (about face): abof<1> (lateral) PMID:7646885
- aos (argos): aos<Δ7> (lateral) PMID:9106169; aos<Δ7> (lateral) PMID:9232604
- cnk (connector enhancer of ksr): cnk<unspecified> (embryonic stage, germline clone) PMID:9927462
- AGO1 (Argonaute-1): AGO1<k08121> (germ-line clone) PMID:11318874
- sli (slit): sli<2> (lateral) PMID:7646885; sli<B406> (lateral) PMID:7646885; sli<2> PMID:12526771
- phyl (phyllopod): phyl<2366> PMID:7888014; phyl<15> PMID:7888014
- gui (guillotined): gui<1> (lateral) PMID:7646885
- bou (boudin): bou<6Ea-2> PMID:19502482
- shot (short stop): shot<k05460> (embryonic stage, lateral) PMID:10648715; shot<3> (embryonic stage, lateral) PMID:10648715; shot<k03010> (embryonic stage, lateral) PMID:10648715; 8 more
- disco (disconnected): disco<1> (P-stage) PMID:9733070
- pros (prospero): pros<JO13> (lateral) PMID:7646885; pros<JO1> (lateral) PMID:7646885
- sty (sprouty): sty<254> PMID:10226010; sty<Δ5> PMID:10226010
- Fkbp59 (FK506-binding protein 59kD): Fkbp59<k00424> (lateral) PMID:7789767
- Mp (Multiplexin): Mp<f07253> PMID:21477650
- vn (vein): vn<L6> (embryonic stage) PMID:12967983
- lola (longitudinals lacking): lola<k09901> (lateral) PMID:7789767
- vkg (viking): veg<k07228> (lateral) PMID:7789767
- mbl (muscleblind): mbl<k07103> (lateral) PMID:7789767
- seq (sequoia): seq<22> PMID:10521399
- E2f1 (E2F transcription factor 1): E2f1<91> PMID:7601349
- esg (escargot): esg<k08104> (lateral) PMID:7789767
- aop (anterior open): aop<1> PMID:9056779
- gt (giant): gt<X11> (lateral) PMID:2113845
- unch: unch<k15501> (lateral) PMID:7789767
- ato (atonal): ato<1> (embryonic stage) PMID:10662643; ato<3> PMID:7635049; ato<1> PMID:9395407; 1 more
- SmD3 (Small ribonucleoprotein particle protein SmD3): SmD3<k09540> PMID:12072471; SmD3<k11803> PMID:12072471
- stg (string): stg<2> PMID:9226453
- ttk (tramtrack): ttk<69.hs> (heat sensitive) PMID:9226453
- mmy (mummy): mmy<G131> (embryonic stage 16) PMID:16793242; mmy<J1201> (embryonic stage 16) PMID:16793242
- robo1 (roundabout 1): robo1<1> PMID:12526771; robo1<1> (lateral) PMID:7646885; robo1<2> (lateral) PMID:7646885
- RasGAP1 (Ras GTPase activating protein 1): RasGAP1<unspecified> PMID:9056779
- Cby (Chibby): Cby<1> PMID:22508513
- wwy (wrong way): wwy<5> (lateral) PMID:7646885; wwy<3> (lateral) PMID:7646885; wwy<2> (lateral) PMID:7646885; 3 more
- ded (depleted): ded<G371> PMID:8060613; ded<I26> PMID:8060613
- bun (bunched): bun<k09036> (lateral) PMID:7789767
- robo3 (roundabout 3): robo3<1> PMID:12526771
- chn (charlatan): chn<ECJ1> PMID:15703278; chn<k04218> (lateral) PMID:7789767
- gcm (glial cells missing): gcm<k08412> (lateral) PMID:7789767
- RabX1 (RabX1): RabX1<k06908> (ventral) PMID:7789767; RabX1<k06908> (lateral) PMID:7789767
- sens (senseless): sens<M256> PMID:8060613; sens<I235> PMID:8060613; sens<M608> PMID:8060613
- rack (on-the-rack): rack<k15001> (lateral) PMID:7789767
- stich2 (sticky ch2): stich2<D337> PMID:8060613
- Cep89 (Centrosomal protein 89kDa): Cep89<26-6> (larval stage) PMID:36669498
- bac (backwards): bac<1> (lateral) PMID:7646885
- insc (inscuteable): insc<P8> PMID:7615665; insc<k12405> (lateral) PMID:7789767; insc<k02608> (lateral) PMID:7789767; 2 more
- dode (dorsal deviant): dode<1> (lateral) PMID:7646885
- stich1: stich1<D233> PMID:8060613
- spen (split ends): spen<1> (lateral) PMID:7646885
- S (Star): S<k09530> (lateral) PMID:7789767; S<k06921> (lateral) PMID:7789767; S<k09531> (lateral) PMID:7789767
- sktl (skittles): sktl<k07505> (lateral) PMID:7789767; sktl<k07701> (lateral) PMID:7789767; sktl<k12405> (lateral) PMID:7789767; 1 more
- numb (numb): numb<hs.PU> PMID:8313469; numb<1> PMID:2752427
- axe (axed on X): axe<1> (lateral) PMID:7646885
- mid (midline): mid<los1> (lateral) PMID:7646885
- CycE (Cyclin E): CycE<k05002a> (lateral) PMID:7789767; CycE<k02514> (lateral) PMID:7789767
- barr (barren): barr<k00310> (lateral) PMID:7789767
- nrm (neuromusculin): nrm<48> PMID:28306121
- abd-A (abdominal A): abd-A<M1> PMID:1353440; abd-A<K622> PMID:8060613; abd-A<K397> PMID:8060613
- rho (rhomboid): rho<5> (precursor & embryonic abdomen) PMID:2110920; rho<L68> PMID:8060613; rho<hs.PSt> PMID:9395407
- twy (twitchy): twy<57-2> (larval stage) PMID:36669498
- shn (schnurri): shn<k16131> (lateral) PMID:7789767; shn<k16803> (lateral) PMID:7789767; shn<k04412> (lateral) PMID:7789767
- Ubx (Ultrabithorax): Ubx<MX17> PMID:7911774; Ubx<IVa.hs> PMID:7911774; Ubx<Ia.hs> (conditional ts) PMID:7911774; 1 more

Further genes annotated to more specific terms (55):
- DCX-EMAP (Doublecortin-domain-containing echinoderm-microtubule-associated protein)
- hkb (huckebein)
- rib (ribbon)
- Rcd4 (Reduction in Cnn dots 4)
- trh (trachealess)
- Cont (Contactin)
- santa-maria (scavenger receptor acting in neural tissue and majority of rhodopsin is absent)
- eys (eyes shut)
- pnt (pointed)
- atk (artichoke)
- Nrg (Neuroglian)
- btv (beethoven)
- CAP (CAP)
- Gorab (Golgin, RAB6 interacting)
- Ras85D (Ras oncogene at 85D)
- ana1 (anastral spindle 1)
- mir-279 (mir-279 stem loop)
- Trpgamma (Transient receptor potential cation channel gamma)
- Fam92 (Fam92)
- tor (torso)
- ninaG (ninaG)
- Rh6 (Rhodopsin 6)
- salm (spalt major)
- N (Notch)
- ninaE (neither inactivation nor afterpotential E)
- Hyls1 (Hyls1 centriolar and ciliogenesis associated)
- ktub (king tubby)
- Eb1 (Eb1)
- Egfr (Epidermal growth factor receptor)
- hth (homothorax)
- btd (buttonhead)
- Cep97 (Centrosomal protein 97kDa)
- Nrx-IV (Neurexin IV)
- Ubr3 (Ubr3 ubiquitin ligase)
- rdhB (retinol dehydrogenase B)
- Ndg (Nidogen)
- spi (spitz)
- NetA (Netrin-A)
- unc-4 (unc-4)
- drk (downstream of receptor kinase)
- Antp (Antennapedia)
- DZIP1 (DZIP1)
- Cad99C (Cadherin 99C)
- Dnaaf4 (Dynein axonemal assembly factor 4)
- pinta (prolonged depolarization afterpotential (PDA) is not apparent)
- cmb (combover)
- Dnai2 (dynein, axonemal, intermediate chain 2)
- Pdh (Photoreceptor dehydrogenase)
- DCTN1-p150 (Dynactin 1, p150 subunit)
- Rfx (Rfx)
- tilB (touch insensitive larva B)
- ctp (cut up)
- croc (crocodile)
- Sos (Son of sevenless)
- vvl (ventral veins lacking)

Phenotype: chordotonal organ
Mechanosensory organ, generally attached to the body wall, spanning different parts of the exoskeleton. It consists of one or more scolopidia and detects tension or vibration.
Identifier: FBbt:00005215
Synonyms: co; scolopophorous organ; sensilla scolopophora
Parent terms: is a mechanosensory sensory organ; is a internal sense organ
Child terms with annotated genes: monoscolopidial chordotonal organ (14); chordotonal organ of prothoracic segment (3); scolopidium (23); pentascolopidial chordotonal organ (35); triscolopidial chordotonal organ (5); adult chordotonal organ (29)
